Infantile spasms syndrome ORPHA:3451
Homo sapiens, Enrichr library Orphanet Augmented 2021

Set type: genes associated with a disease
Resource: http://www.orphadata.org/

Genes (115):
CADM2, SNAP25, GFAP, DIRAS2, KCNJ9, SCN1A, UNC79, TRPM3, ARX, GABRG2, ADCYAP1R1, CNTN2, PLCB1, CNTNAP4, GRIA4, ELAVL3, GDAP1L1, PPFIA2, OPCML, CLASP2, SLITRK1, CAMK2A, KCNC2, NTRK2, ATP1B2,
ASTN1, SRRM4, GUF1, PMP2, ARHGEF9, GABRB2, KIF1B, TMEM151B, NCAN, NPAS3, BSN, RBFOX1, SLC17A6, SYNPR, PHACTR1, CDKL5, GRM3, C11orf87, NAPB, CELF4, LRRTM2, SPHKAP, ADGRA1, MAGI2, AQP4,
AKAP6, GPM6B, ATP2B2, LSAMP, CNTNAP5, VSTM2A, DLG2, UNC80, TCEAL6, TMEM196, MMD2, PIGA, PEX5L, WDR45, ST8SIA3, NXPH1, CA10, ATP2B3, GRIN2B, CLVS2, CNPY3, GAD2, GRIA2, NRXN3, SLITRK2,
GRM5, PSD2, HTR5A, ACTL6B, OLFM3, PTPN5, ANKS1B, SIK1, STXBP1, TNR, SPTAN1, GABRA1, SNAP91, PAK5, AMER2, GRIA1, STMN4, NRXN1, SCRT1, NTRK3, GAP43, GRM1, CTNNA2, DLGAP1, FRRS1L,
ADGRB3, NSG2, SLC6A1, RUFY3, TMEM130, SLC1A2, ST3GAL3, CACNG3, GABRG1, SCN3B, TCEAL5, LRRTM3, RAB3C, SCN2A, NEUROD6
